Disease: HTLV-II Infections
Species: Homo sapiens
Database: DisGeNET, all sources
UMLS: C0020102
Class: Disease or Syndrome

Score below 0.1, mostly text-mined (9):
- PSMD10 (proteasome 26S subunit, non-ATPase 10)
- DNALI1 (dynein axonemal light intermediate chain 1)
- GSTO1 (glutathione S-transferase omega 1)
- GOSR1 (golgi SNAP receptor complex member 1)
- BCAP31 (B cell receptor associated protein 31)
- TMED5 (transmembrane p24 trafficking protein 5)
- ZDHHC16 (zDHHC palmitoyltransferase 16)
- IL27 (interleukin 27)
- H3P24 (H3 histone pseudogene 24)
